GO term: 3-beta-hydroxysteroid 3-dehydrogenase (NADP+) activity
Species: Macaca mulatta
Database: Gene Ontology annotations
Description: Catalysis of the reaction: a 3-betahydroxyl sterol + NADP+ = a 3-oxosterol sterol + NADPH + H+.
Identifier: GO:0000253
Synonyms: 3-keto sterol reductase activity; 3-keto-steroid reductase activity
Parent terms: is a steroid dehydrogenase activity, acting on the CH-OH group of donors, NAD or NADP as acceptor
Child terms with annotated genes: 5-alpha-androstane-3-beta,17-beta-diol dehydrogenase (NADP+) activity (9)
Aspect: molecular function
Evidence codes: IEA electronic annotation; ISS sequence or structural similarity

Genes annotated directly (4):
- HSD17B7 (hydroxysteroid 17-beta dehydrogenase 7): enables, IEA
- LOC720399: enables, IEA
- DHRS11 (dehydrogenase/reductase 11): enables, IEA
- HSD3B1 (hydroxy-delta-5-steroid dehydrogenase, 3 beta- and steroid delta-isomerase 1): enables, IEA; ISS

Further genes annotated to more specific terms (6):
AKR1C1, AKR1C2, AKR1D1, HSD17B6, LOC711440, LOC722496
